# abolished cytoplasmic microtubule nucleation from iMTOC

Organism: Schizosaccharomyces pombe
Source: PomBase single-locus phenotype annotations

A microtubule cytoskeleton organization phenotype observed in the vegetative growth phase of the life cycle in which nucleation of cytoplasmic microtubules from the interphase microtubule organizing center does not occur. Normally, microtubules are nucleated from interphase microtubule organizing centers (iMTOCs) and from the cytoplasmic face of the spindle pole body (SPB).

Genes whose perturbation gives this phenotype (1):
- mto1 (gamma tubulin complex linker Mto1): mto1-334 (partial_amino_acid_deletion, Not assayed or wild type, Co-immunoprecipitation experiment) PMID:19001497; mto1-9A1 (amino_acid_mutation, Not assayed or wild type, microscopy) PMID:19001497; mto1-9A2 (amino_acid_mutation, Not assayed or wild type, microscopy) PMID:19001497; 1 more

Identifier: FYPO:0005696
Synonyms: abolished cytoplasmic interphase microtubule nucleation from iMTOC; abolished cytoplasmic microtubule nucleation from iMTOC during mitotic interphase; abolished interphase cytoplasmic microtubule nucleation from iMTOC; abolished interphase microtubule nucleation from iMTOC during mitotic cell cycle; abolished interphase microtubule nucleation from iMTOC during vegetative growth; abolished microtubule nucleation from interphase microtubule organizing center
Parent terms: is a abolished cytoplasmic interphase microtubule nucleation
